# regulation of type B pancreatic cell development

Organism: Homo sapiens
Source: miEAA, miRPathDB GO Biological process mature

microRNAs (3):
- hsa-miR-744-5p
- hsa-miR-203a-3p
- hsa-miR-182-5p
